mitochondrial fragmentation involved in apoptotic process
Sus scrofa, Gene Ontology annotations

The change in the morphology of the mitochondria in an apoptotic cell from a highly branched network to a fragmented vesicular form.

Identifier: GO:0043653
Parent terms: is a apoptotic mitochondrial changes
Aspect: biological process
Evidence codes: IBA biological aspect of ancestor; IEA electronic annotation

Genes annotated directly (4):
- FGD4 (FYVE, RhoGEF and PH domain containing 4): involved in, IBA; IEA
- A0A5G2QRP7: involved in, IBA
- BNIP3 (BCL2 interacting protein 3): involved in, IBA; IEA
- BNIP3L (BCL2 interacting protein 3 like): involved in, IBA

Genes annotated directly: involved in, IEA (6):
- PTPMT1 (protein tyrosine phosphatase mitochondrial 1)
- BAX (BCL2 associated X, apoptosis regulator)
- ERBB4 (erb-b2 receptor tyrosine kinase 4)
- CCAR2 (cell cycle and apoptosis regulator 2)
- ATG3 (autophagy related 3)
- VPS35 (VPS35 retromer complex component)
